# NONMMUG000639

Organism: Mus musculus
Source: miEAA, NPInter mature

microRNAs (2):
mmu-miR-193a-3p mmu-miR-382-5p
